Organism: Homo sapiens
Source: Harmonizome dataset GeneRIF Biological Term Annotations
Set type: biological term
Association: gene-biological term associations from literature-supported statements describing functions of genes
Measurement: association by literature curation

Genes (7):
- PPARG (peroxisome proliferator activated receptor gamma)
- GH1 (growth hormone 1)
- PDPK1 (3-phosphoinositide dependent protein kinase 1)
- SCN1A (sodium voltage-gated channel alpha subunit 1)
- RELA (RELA proto-oncogene, NF-kB subunit)
- SMS (spermine synthase)
- AKT1 (AKT serine/threonine kinase 1)

Gene set: subserve
